Organism: Rattus norvegicus
Source: Rat Genome Database disease ontology annotations
Evidence codes: ISO sequence orthology

Genes annotated directly (2):
- Map3k13 (mitogen-activated protein kinase kinase kinase 13): ISO PMID:33334899
- Mir222 (microRNA 222): disease progression, ISO PMID:25429911

Disease: gastroesophageal adenocarcinoma
A gastroesophageal cancer that has material basis in abnormally proliferating cells, derives from epithelial cells, which originate in glandular tissue.
Identifier: DOID:0080375
Synonyms: gastric and esophageal adenocarcinoma; gastro-esophageal adenocarcinoma
Parent terms: is a gastroesophageal cancer; is a adenocarcinoma
